Organism: Homo sapiens
Source: Orphanet rare diseases and associated genes

Associated genes (1):
- PDE10A (phosphodiesterase 10A): disease-causing germline mutation(s), PMID:27058446 PMID:27058447

Disease: Childhood-onset benign chorea with striatal involvement
A rare genetic hyperkinetic movement disorder characterized predominantly by chorea of variable severity, associated with bilateral striatal abnormalities on cerebral MRI. The disease is scarcely progressive, and cognitive performance is preserved in the majority of cases, although mild cognitive delay has also been reported.
Identifier: ORPHA:494541
Parent terms: is a Huntington disease-like syndrome; is a Neurodegenerative disease with chorea
